Organism: Xenopus tropicalis
Source: Alliance of Genome Resources disease annotations
Evidence codes: IEA electronic annotation

Associated genes (1):
- slc26a2 (solute carrier family 26 member 2): implicated via orthology, IEA based on SLC26A2 (Hsa)

Disease: spondylolysis
A bone structure disease that involves a defect located in lumbar vertebral column.
Identifier: DOID:2300
Synonyms: Spondylolyses
Parent terms: is a bone structure disease; is a spondylosis
